Disease: organ system cancer
Species: Rattus norvegicus
Database: Alliance of Genome Resources disease annotations
Description: A cancer that is classified based on the organ it starts in.
Identifier: DOID:0050686
Parent terms: is a cancer; is a Neoplasms by Site
Child terms with annotated genes: respiratory system cancer (555); immune system cancer (334); musculoskeletal system cancer (398); integumentary system cancer (73); head and neck cancer (79); breast cancer (552); endocrine gland cancer (971); peritoneum cancer (3); cardiovascular cancer (38); reproductive organ cancer (691); hematologic cancer (514); nervous system cancer (482); gastrointestinal system cancer (1166); urinary system cancer (399); thoracic cancer (2)
Further genes annotated only to more specific terms: 2356
Evidence codes: IEA electronic annotation

Associated genes (1):
- Il1r2 (interleukin 1 receptor type 2): implicated via orthology, IEA based on IL1R2 (Hsa)
